Organism: Homo sapiens
Source: Rat Genome Database Pathway Ontology annotations
Evidence codes: EXP inferred from experiment

Genes annotated directly: EXP from SMPDB (11):
- ATP4A (ATPase H+/K+ transporting subunit alpha)
- ATP4B (ATPase H+/K+ transporting subunit beta)
- CA1 (carbonic anhydrase 1)
- CCKBR (cholecystokinin B receptor)
- CHRM3 (cholinergic receptor muscarinic 3)
- CLIC2 (CLIC family member 2)
- GAST (gastrin)
- HRH2 (histamine receptor H2)
- SLC26A3 (solute carrier family 26 member 3)
- SST (somatostatin)
- SSTR4 (somatostatin receptor 4)

Pathway: rabeprazole pharmacodynamics pathway
The pathway of rabeprazole-target interaction and of the biochemical or physiological responses to drug. Rabeprazole is a compound in the class of proton pump inhibitors used in the treatment of acid-related disorders. Genetic variations can cause differences in the response of the organism to the drug.
Identifier: PW:0001848
Parent terms: is a rabeprazole drug pathway
